Organism: Mus musculus
Source: MSigDB 2026.2.Mm, Mammalian Phenotype Ontology

Members (287):
Slc32a1, Slc5a3, Wfdc2, Bloc1s6, Spta1, Cxcr4, Efemp2, Slc2a10, Hat1, Bid, Kdm6b, Cited2, Sftpc, Tgfb3, Hck, Celsr3, Kmt5b, Fbln1, Dspp, Th, Nr3c1, Hspa5, Tmem38b, Wwtr1, Dok7,
Tmtc3, Tgfb2, Hs6st1, Man1a2, Nabp2, Raf1, Esr2, Ada, Slc27a4, Lrrk2, 1700016L21Rik, Ptpn6, Pdgfra, Sc5d, Ssr3, Foxf1, Hif3a, Trps1, Stk40, Adra2b, Spag17, Lipa, Hbegf, Fubp1, Cdk10,
Flna, Msn, Ltbp4, Lpcat1, Grem1, Syk, Sftpd, Loxl1, Asah1, Pax3, Igf1, Gskip, Kdm6a, Crb3, Bpnt2, Gcn1, Mrap, Stac3, Smpd3, Trip11, Dusp1, Nisch, Hmgb1, Phf14, Hopx,
Sp3, Dkc1, Dhcr7, Grb10, Foxp2, Npc1, Glce, Chd2, Bmper, Pcnt, Smpd1, Robo1, Pdgfa, Fstl1, Ace2, Cftr, Agrn, Lpo, Eln, Igf1r, Srsf5, Tmem241, Dnaaf3, Cldn18, Pikfyve,
Pot1a, Prop1, Nkx2-1, Atp23, Cebpg, Hey2, Cby1, Fbxw7, Crebbp, Hmgn5, Lhx4, Mymx, Csf2ra, Polb, Morf4l1, Borcs5, Hoxa5, Ahr, Zswim8, Lox, Hsd11b1, Rnf213, Oga, Trex1, Selenon,
Dpp4, Tomm5, Ezh2, Pla2g15, Ror2, Ctsk, Csf2rb, Plagl1, Foxc2, Lrp2, Gad1, Sftpa1, Ap3b1, Lpl, Cux1, Timp3, Il36g, Hps1, Slc35c1, Mcrip1, Dmrt2, Lamp3, Tcf21, Golga2, Hikeshi,
Apoe, Vegfa, Kl, Gak, Hells, Rcn3, Abca1, Fbln5, Tom1l2, Ror1, Ptges3, Xrcc2, Hnrnpa3, Rarb, Itgb6, Mapk8ip3, Syne1, Cebpa, Mex3c, Gyg1, Wnt7b, Slc12a5, G3bp1, Itga8, Epas1,
Atg101, Npas3, Rc3h1, Tie1, Tlr4, B4galt1, Nfib, Wt1, Dbnl, Dock1, Kif5a, Abca3, Psen1, Ccn2, Fut8, Csf2, Nwd1, Anp32b, Irx1, Pdpn, Clec1b, Npc2, Ecel1, Cela1, Arpin,
Emb, Inpp5d, Copa, Rgn, Tshz3, Bmpr2, Mus81, Rab38, Cmklr1, Tfap2b, Col27a1, Sgpl1, Errfi1, Rassf9, Fam20a, Lyst, Ptger4, Hhip, Adamts18, Fbn1, Cic, Pecam1, Lrp4, Nedd4l, Sp6,
Pkdcc, Cyp1a2, Upk1a, Vamp5, Crhr1, Gli2, Nos3, Abca12, Edn2, Lyz2, Pthlh, Grin1, Dph1, Sftpb, Snx5, Slit3, Atp7a, Mnx1, Lmnb1, Lfng, Cyld, Mmp14, Mapk6, Tab1, Psen2,
Meg3, Kcnq2, Cav1, Crh, Adgrf5, Dppa4, Egfr, Hyal3, Nmnat2, Adamts10, Rspo2, Ctcf, Pald1, Socs1, Fendrr, Madd, Zmynd10, Nos2, Ctsa, Prdx6, Aff4, Clic5, Pth1r, Fbxw8, Mfap4,
Ndst1, Cav2, Neurod1, Plxnd1, Fgfr2, Loxl3, Atxn1l, Cdo1, Abcg1, Tns3, Col2a1, Adamts2

Gene list: MP_ABNORMAL_PULMONARY_ALVEOLAR_SYSTEM_MORPHOLOGY
any structural anomaly of the portion of the lung comprised of the pulmonary acinus and the alveolar parenchyma
Exact source: MP:0010899
